# negative regulation of DNA-templated transcription

Organism: Nakaseomyces glabratus CBS 138
Source: Gene Ontology annotations
Aspect: biological process
Evidence codes: IEP expression pattern; IMP mutant phenotype

Any process that stops, prevents, or reduces the frequency, rate or extent of cellular DNA-templated transcription.

Genes annotated directly (6):
- ABF1 (DNA-binding protein ABF1): acts upstream of or within, IEP PMID:39360930
- BRE1 (E3 ubiquitin-protein ligase BRE1): acts upstream of or within, IEP PMID:40850399
- CST6 (Cst6p): acts upstream of or within, IEP PMID:39714155
- OPI1 (transcriptional regulator OPI1): acts upstream of or within, IMP PMID:19875437
- RAD6 (E2 ubiquitin-conjugating protein RAD6): acts upstream of or within, IEP PMID:40850399
- ZAP1 (Zap1p): acts upstream of or within, IEP PMID:39494883

Further genes annotated to more specific terms (20):
- CAGL0A01914g
- CAGL0C01419g
- CAGL0C02893g
- CAGL0D01012g
- CAGL0D03168g
- CAGL0F04741g
- CAGL0F05621g
- CAGL0G09020g
- CAGL0I05390g
- CAGL0I08195g
- CAGL0I09504g
- CAGL0K02343g
- CKA2 (casein kinase 2 catalytic subunit CKA2)
- CKB2 (casein kinase 2 regulatory subunit CKB2)
- GLN3 (nitrogen-responsive transcriptional regulator GLN3)
- RTT106 (Rtt106p)
- SNF2 (SWI/SNF catalytic subunit SNF2)
- STB5 (Stb5p)
- TSA1 (thioredoxin peroxidase TSA1)
- TUP11

Identifier: GO:0045892
Synonyms: down regulation of transcription, DNA-dependent; down-regulation of transcription, DNA-dependent; downregulation of transcription, DNA-dependent; negative regulation of cellular transcription, DNA-dependent; negative regulation of transcription, DNA-dependent; negative regulation of transcription, DNA-templated
Parent terms: is a regulation of DNA-templated transcription; is a negative regulation of RNA biosynthetic process
Regulates: negatively regulates DNA-templated transcription
Child terms with annotated genes: negative regulation of transcription by RNA polymerase II (20)
